Organism: Homo sapiens
Source: miEAA, miRPathDB GO Biological process mature

microRNAs (3):
hsa-miR-199a-5p, hsa-miR-200c-3p, hsa-miR-331-3p

microRNA set: regulation of histone H3-K9 trimethylation
